Relations of Homo sapiens ZMAT5 in curated interaction databases, through Pathway Commons

ZMAT5 interacts with ACTA2 (IntAct/BioGRID) [PMID 28514442, 33961781]; ACTBL2 (IntAct/BioGRID) [PMID 28514442, 33961781]; AIRIM (IntAct/BioGRID) [PMID 32296183]; ARMC7 (IntAct/BioGRID) [PMID 32296183]; BCAS2 (BioGRID) [PMID 34133714]; BYSL (IntAct/BioGRID) [PMID 32296183]; CCDC120 (IntAct/BioGRID) [PMID 32296183]; CREB5 (IntAct/BioGRID) [PMID 32296183]; CTU2 (IntAct/BioGRID) [PMID 28514442, 33961781]; DCAF10 (BioGRID) [PMID 33961781]; DENND4B (IntAct/BioGRID) [PMID 28514442, 33961781]; DMRTB1 (BioGRID) [PMID 34133714]; FANCL (IntAct) [PMID 32296183]; GEM (IntAct/BioGRID) [PMID 32296183]; GPANK1 (IntAct/BioGRID) [PMID 32296183]; GSTT1 (IntAct/BioGRID) [PMID 28514442, 33961781]; HNF4A (BIND) [PMID 14988562]; HOXC8 (IntAct/BioGRID) [PMID 32296183]; KRT31 (BioGRID) [PMID 34133714]; MLH1 (IntAct/BioGRID) [PMID 32296183]; PDCD7 (IntAct/BioGRID) [PMID 28514442, 33961781]; PHF5A (BioGRID) [PMID 33961781]; PIH1D2 (IntAct/BioGRID) [PMID 32296183]; PLEKHA7 (IntAct/BioGRID) [PMID 32296183]; PSME3 (IntAct/BioGRID) [PMID 28514442].
ZMAT5 interacts with PSME3IP1 (BioGRID) [PMID 33961781]; PSMG3 (IntAct/BioGRID) [PMID 28514442, 33961781]; PSMG4 (IntAct/BioGRID) [PMID 28514442, 33961781]; PTBP3 (IntAct) [PMID 22575643]; QKI (BioGRID) [PMID 34133714]; RBPMS (BioGRID) [PMID 34133714]; RBPMS2 (IntAct/BioGRID) [PMID 32296183]; RNPC3 (IntAct/BioGRID) [PMID 28514442, 33961781]; RNU11 (BioGRID) [PMID 15146077]; RNU12 (BioGRID) [PMID 15146077]; SLC16A11 (IntAct) [PMID 28666119]; SMARCD1 (IntAct/BioGRID) [PMID 32296183]; SNRNP35 (BioGRID) [PMID 33961781]; SNRNP48 (IntAct/BioGRID) [PMID 28514442, 33961781]; SNRPD3 (BioGRID) [PMID 33961781]; SNRPE (IntAct/BioGRID) [PMID 28514442, 33961781]; SNRPF (IntAct/BioGRID) [PMID 28514442, 33961781]; SNRPG (BioGRID) [PMID 28514442, 33961781]; SNRPGP15 (IntAct) [PMID 28514442]; SNRPN (IntAct/BioGRID) [PMID 28514442, 33961781]; TCHP (IntAct) [PMID 32296183]; TRIM41 (IntAct/BioGRID) [PMID 32296183]; VPS37C (IntAct/BioGRID) [PMID 32296183]; WWOX (BioGRID) [PMID 24550385]; YTHDF1 (BioGRID) [PMID 33961781].
ZMAT5 interacts with ZCRB1 (IntAct/BioGRID) [PMID 28514442, 33961781]; ZNF417 (IntAct) [PMID 32296183]; ZRSR2 (IntAct/BioGRID) [PMID 26186194, 28514442, 33961781].
ZMAT5 is in a complex with DHX15 (CORUM) [PMID 15146077]; PDCD7 (CORUM) [PMID 15146077]; PRPF8 (CORUM) [PMID 15146077]; RNPC3 (CORUM) [PMID 15146077]; SF3B1 (CORUM) [PMID 15146077]; SF3B2 (CORUM) [PMID 15146077]; SF3B3 (CORUM) [PMID 15146077]; SF3B4 (CORUM) [PMID 15146077]; SF3B5 (CORUM) [PMID 15146077]; SF3B6 (CORUM) [PMID 15146077]; SNRNP25 (CORUM) [PMID 15146077]; SNRNP35 (CORUM) [PMID 15146077]; SNRNP48 (CORUM) [PMID 15146077]; SNRPB (CORUM) [PMID 15146077]; SNRPD1 (CORUM) [PMID 15146077]; SNRPD2 (CORUM) [PMID 15146077]; SNRPD3 (CORUM) [PMID 15146077]; SNRPE (CORUM) [PMID 15146077]; SNRPF (CORUM) [PMID 15146077]; SNRPG (CORUM) [PMID 15146077]; YBX1 (CORUM) [PMID 15146077]; ZCRB1 (CORUM) [PMID 15146077]; ZRSR2 (CORUM) [PMID 15146077].